# ZNF662 (zinc finger protein 662)

Organism: Homo sapiens
Source: ChEA3 tissue library, urinary
Content: genes co-expressed with the factor in samples of this tissue

Co-expressed genes (300):
ZNF439, HECTD2, ZNF440, TTLL3, CYP4Z2P, ACP6, ZNF846, ZNF320, FRY, ZNF321P, ZNF626, BAZ2B, RPS27P1, CYP4Z1, ZNF528, ANKMY1, SDR42E1, NKTR, BNIP3P16, INPP4B, CMYA5, CCSER1, ERN2, ZNF493, MAML3,
ZNF562, CLHC1, AC006461.2, AAK1, ZNF43, ACTR3C, RP11-108M11.3, ZNF814, ZNF91, UBAP1L, WASH5P, ZNF33B, L3MBTL1, SYTL2, IPO5P1, DGKH, ZNF552, ARID1B, SPATA31G1, GSDMB, MSI2, TMC7, ZNF83, PLEKHH1, ELK4,
RSRP1, AC009060.1, ZKSCAN1, ZNF559, SLC68A2P, NFAT5, GCNT4, FER1L4, MAPK10, NPAP1, ZNF160, CRIPTOP5, CFAP44, KRTAP5-7, ZNF69, NAIP, JMJD7-PLA2G4B, ZNF506, RP11-995C19.2, BCAS1, SIDT1, AGO4, BTBD16, AHSA2P, DDX18P5,
REL, OR7A19P, RP11-255H23.2, POU5F2, NPIPB4, CACNA1D, MLANA, NAALADL2, SMG1, PPFIBP2, RABGAP1L, ZNF486, TRIM66, PATJ, DDI2, BNIP3P25, ZNF611, RP5-1049G16.4, ZNF558, CYP3A5, GSTO2, TOMM20P3, GCSAM, TET2, ARFGEF3,
CNTN3, CFLAR, PLEKHM1P1, ZNF433, SPG11, ZNF708, SORL1, TBCK, IKZF2, ZNF737, TBX3, TSHZ2, PSMD10P1, RCOR3, RP1-95L4.2, ACOXL, RP11-420A21.1, BLTP1, UBN2, ZNF808, ENTPD3, RP1-21O18.3, ZNF561, RBM5, RP11-798G7.4,
CYB5R2, STK32A, HERC2P9, TRIM13, ZNF33A, ZFP14, RPL32P3, ZNF266, ZNF141, DENND2D, ZNF630, CCNT2, SACK1F, OR5P3, HLA-DQA1, TRAK1, ZNF253, MR1, ST3GAL5, RBM6, ZNF429, ZNF100, RPL37P1, PSD4, LCOR,
PFN1P2, NADSYN1, LPP, COX6CP18, ZNF660, NPIPB5, PGAP1, KARS1P1, SOS1, TMEM198B, BNIP3P8, ZNF44, SGPL1, RP11-454F8.2, RP1-315G1.1, EFCAB5, SLC35E2B, GJD4, MBD5, KRR1P1, SLC25A39P1, GTF2I, ABI2, REV1, BNIP3P39,
MECOM, NDUFS5P1, APOL4, USF3, CRTAC1, PROX2, DHRS2, HSD17B2, KLHL24, NPAS2, VPS13D, AP000769.1, SPDYE8, TIGD1, HOXB3, RP11-1070B7.1, B4GALNT2, SLC9C1, CD46, RSKR, ADGB, MRTFB, ATF7IP2, FRK, AC074141.3,
SPDYE10, ZNF257, GS1-165B14.2, SH3TC2, SNX31, POC1B, OMG, GGNBP1, OR5P1P, RAB11FIP1P1, SLC14A1, RP11-108A14.2, ZNF682, RP11-507K12.1, MROH3P, USP34, USP31, ZNF248, RP11-124L9.2, ARMCX4, FNTA, TMEM63A, ZNF587, MARK2P4, AC073333.1,
ZNF586, AC091069.1, ARGFXP2, RP11-15J10.8, SPDYE16, MCTP2, RP11-539G18.1, ZNF93, ZNF726, VPS13B, BNIP3P10, ZNF799, SERINC5, SLC26A5, ZNF33BP1, ILF2P1, AC114812.9, ANKRD50, SLC24A1, MTCO3P11, GOLGA6L9, SZT2, CTD-2554C21.2, NSUN4, KRTAP5-9,
ZNF700, ZNF577, CROT, LONP2, MAK, CYP4A44P, EFCAB3, GS1-124K5.2, OR5P4P, AC109486.1, AC026348.1, LIMD1, ZNF254, ZNF211, ZNF37BP, ZNF264, ZDHHC21, B3GALNT1, ZNF292, ZNF610, TPM3P9, RP11-332O19.2, ATP8B1, ZNF587B, NPEPPS,
EML6, C8orf44, AL136097.1, INSYN2A, PLCE1, INTU, MARK2P8, FSIP2, ANAPC4, MYO3B, RP11-453N18.1, ZBTB37, SFT2D2, ERVW-1, ZMYM6, SRP72P2, NOPCHAP1, TRERF1, UGGT2, EMP2, FARP2, TMEM154, CDRT4, AVL9, SLX4IP
